# MI neuron(WBbt:0003664)

Organism: Caenorhabditis elegans
Source: WormEnrichr library Anatomic Associations WormBase 2018
Set type: genes associated with an anatomical structure

Genes (14):
fax-1, ceh-34, C10C6.7, pnc-1, inx-5, nlp-3, sng-1, sams-5, lite-1, his-9, eat-4, acc-1, dop-5, unc-47
